Gene set: creatine biosynthetic process
Species: Homo sapiens
Database: Harmonizome dataset GO Biological Process Annotations 2015
Description: The chemical reactions and pathways resulting in the formation of creatine, N-[amino(imino)methyl]-N-methylglycine. Creatine is formed by a process beginning with amidino group transfer from L-arginine to glycine to form guanidinoacetate, followed by methyl group transfer from S-adenosyl-L-methionine to guanidinoacetate; it is then is phosphorylated to form a pool that stores high energy phosphate for the replenishment of ATP during periods of high, or fluctuating energy demand. In animals, most creatine is transported to and used in muscle. (Gene Ontology, GO_0006601)
Link: http://amigo.geneontology.org/amigo/term/GO:0006601
Set type: biological process

Genes (2):
GAMT, GATM
